STAT4 (signal transducer and activator of transcription 4)
Homo sapiens, RegNetwork

Targets (349):
RGS20, PDIA5, TMEM253, SOCS4, RARG, HHATL, CPEB4, SDHAF2, LINC00558, TLCD1, HOXB4, MIR377, LINC01270, IL2RA, MYC, ID3, ZNF689, PKLR, ASCL3, PRPF4, CXCL17, SIM2, MIR4257, CCDC14, PIM1,
MIR1193, PRKCQ-AS1, SDCBP2-AS1, ORC4, SLC26A6, AMBP, NBEA, CALD1, BCLAF1, ANGPT1, MIR1205, JAK2, LPP-AS2, ARF3, CENPBD2P, ZBTB3, SLC13A1, RNF41, MIR711, OSCAR, MRPL23-AS1, RNASE13, MIR3064, PYGM, MIR412,
CEACAM6, TSC22D1-AS1, MIR92B, ITPKC, SOCS1, RANBP1, PDF, ADAMTS1, ABCC4, PIAS3, TMEM100, MRPL34, IFT80, PLA2G3, RPL26, BRAT1, STAT4, OXA1L, SLC1A7, LINC00968, HOXA2, SLC9A5, KRTAP21-3, ILK, MRPL10,
TXNDC17, C5orf58, H6PD, TCF4, PIAS2, NMI, DENND4A, SPEF1, CERT1, PTTG1IP, MED9, BOC, CACNA1D, FCGR1CP, POLA1, CCND1, F9, PCOLCE, MIR541, TYK2, FCGR1BP, RBIS, ANK3, FOXN3-AS1, EP300,
CPSF2, TAL1, MNT, VIP, JAK1, EHMT2, EGR1, LTA, WSB1, NPTX2, PTGES3L, PPP2R3A, MIR146B, SYMPK, THAP4, PITPNB, STAT3, PCDHGA3, FOXP1, EDN2, ELMO2, STEAP4, COX5B, ATP1B4, MIR329-2,
SCAF11, JAK3, BCL2L12, NOA1, MIR409, CREBBP, HNRNPA3P1, ETV5, HSD3B7, CALB2, LCMT2, IRAK4, MIR4734, PHETA2, KIF4A, PABIR3, SATB1, IRF9, LY6H, PLEC, TRIM10, FGA, RASA1, POLG2, LMO1,
HOOK2, MAPK14, SPIN4, TRAPPC11, CISH, VRK1, PRICKLE1, ASPH, JUN, NOX4, PRDM1, MIR1197, OSM, RFX4, ELMO1, USP6NL, MID1, TMEM74B, HPN-AS1, NDUFS2, TET2, S100A4, WDR81, SOD1, ARHGAP36,
MIR369, AICDA, SOCS2, GMPPB, MAP2K6, MIR758, SLC1A5, RIT1, HOXB3, GEN1, ZBED6, CXCL14, MIR26B, KERA, PRPH, PDE4D, CRPPA-AS1, ITIH4, ALG14, INTS5, STAT5A, PSD, CCND2, NOX1, KCNK6,
ADAMTS12, MAPK12, DCTN5, VASN, IRF1, DRC7, ZNF467, BET1, ULK4P2, SLC25A14, BHLHE22, TNF, UBE2L3, HOXB7, PZP2P, LINC01619, TGFB3, KLF5, CBL, SOCS3, PRF1, BCL6, MIR4740, SPHK1, IRF2BP1,
CHRFAM7A, CDKN2C, SERPINI1, APBB1, PCSK5, HACE1, RRAS, CFAP95-DT, AEBP1, EPB41L1, FERMT2, COQ8B, ULK4P3, SSBP4, MAP2K3, GPR179, CCND3, DBP, NT5C2, KCNJ2-AS1, LOC100270804, HJV, ATXN7L2, TMPRSS13, MIR494,
SOCS5, TBX21, IL18BP, HOMER2, POLR1A, RHBDL3, GLTPD2, MAP3K14, TMEM60, RAB10, SYNPO, PRKD1, PSMD3, MIR145, SNCB, MASP2, CCL2, ESCO2, CEP15, MED24, FBXL9P, PIAS4, ETV3, TMEM43, DTX2,
ACAA2, PRSS27, SOCS7, NOP9, MIR5047, RGL3, IKZF4, NPBWR2, SNORD37, CNOT6, BMPR1B, WNT5A, TRIM3, SHANK2, MPPED2, ACVR1, MIR4281, MIR323A, PIAS1, FAT2, CDK16, MAN1A1, MARCHF11, DDA1, RAD54L2,
THPO, LPO, AMIGO3, GSK3A, TFAP2C, CLEC1B, FCGR1A, ITIH1, ACTBL2, MAPKAPK3, ANKRD39, SERTAD3, CREM, THAP8, LRP1B, POLD3, DACT1, PIK3R5, IL12RB1, GFAP, VCAN, GART, ZNF582, NCDN, HOXA10-AS,
RBM3, ARRDC5, ARID4B, MIR329-1, CHST14, NPPC, ARHGAP44, KCNQ4, SLC9A6, CEP41, GFRA1, SARM1, PTGES3L-AARSD1, ULK4P1, EIF4E, DCLRE1C, ABI1, MGAT1, IFNG, IL12RB2, DDX19B, MIR496, LPP, GLYCAM1
